# vestibulocochlear nerve development (GO:0021562)

Organism: Mus musculus
Source: miEAA, GO Annotations indirect mature

microRNAs (3):
- mmu-miR-1958
- mmu-miR-758-3p
- mmu-miR-7b-5p
